Organism: Homo sapiens
Source: DisGeNET, curated associations
Class: Neoplastic Process

Associated genes (6):
- EPHB2 (EPH receptor B2): score 0.30; CTD; 1 papers
- GDNF (glial cell derived neurotrophic factor): score 0.30; CTD; 1 papers
- RAB3A (RAB3A, member RAS oncogene family): score 0.30; CTD; 1 papers
- BCL7C (BAF chromatin remodeling complex subunit BCL7C): score 0.30; CTD; 1 papers
- ZNF668 (zinc finger protein 668): score 0.30; CTD; 1 papers
- RTBDN (retbindin): score 0.30; CTD; 1 papers

Disease: Cellular Ependymoma
UMLS: C1384403
